Gene list: HP_APHASIA
Species: Homo sapiens
Database: MSigDB 2026.2.Hs, Human Phenotype Ontology
Description: Aphasia. An acquired language impairment of some or all of the abilities to produce or comprehend speech and to read or write. [PMID:27384070]
Exact source: HP:0002381

Members (104):
ARVCF LGI1 SMARCAL1 PSEN1 POLR1B COX7B MT-TW PSEN2 MT-ND4 ATP1A2 CFH SETBP1 GRIN2A MT-TQ TOMM40 HCCS OCRL MT-TH TMEM106B CST3 NPRL3 PLEC MT-TS1 APP NPPA
NDUFB11 MT-TS2 CKAP2L L1CAM VCP COMT NSDHL CACNA1A GRN UFD1 HNRNPA2B1 HTRA1 CHMP2B KRAS CFHR3 POLR1D PRRT2 HIRA MT-ND1 SQSTM1 RELN NPRL2 AMER1 HLA-DQB1 CYLD
MAPT STS TBX1 TCF4 FGFR1 KCNC2 ACTG1 HLA-DRB1 GP1BB ATRX POLR1C MT-TF MT-CO1 MT-CO3 SCN1A SCN3A ADA2 MT-ND5 HNRNPA1 PRNP SEC24C JMJD1C MT-ND6 FLCN TIA1
RREB1 L2HGDH TCOF1 CTNNB1 SORL1 CFHR1 SCN5A FA2H NDUFA1 PLP1 MT-TL1 TREM2 SMARCA2 ACTB APOE FAS LAMB1 DEPDC5 DNM1L RAI1 MICAL1 UBTF MT-CO2 NF2 GJB1
EHMT1 TREX1 PTPN22 NOTCH3
